GO term: positive regulation of epithelial cell proliferation involved in lung morphogenesis
Species: Gallus gallus
Database: Gene Ontology annotations
Description: Any process that increases the rate or frequency of epithelial cell proliferation that results in the lung attaining its shape.
Identifier: GO:0060501
Parent terms: is a positive regulation of epithelial cell proliferation; is a regulation of epithelial cell proliferation involved in lung morphogenesis
Regulates: positively regulates epithelial cell proliferation involved in lung morphogenesis
Aspect: biological process
Evidence codes: IEA electronic annotation

Genes annotated directly (1):
- CDC42 (cell division cycle 42): involved in, IEA
